# osmotic stress resistance: decreased

Organism: Nakaseomyces glabratus CBS 138
Source: Candida Genome Database phenotype annotations

The level of resistance to high or low osmolarity.

Genes whose perturbation gives this phenotype (1):
- PBS2 (mitogen-activated protein kinase kinase PBS2): null, haploid, classical genetics, the osmostress hypersensitivity was also observed in the BG2 and Cg2633 strain backgrounds PMID:17616630

Further genes annotated to more specific terms (1):
TPS2

Child terms with annotated genes: osmotic stress resistance: decreased (sodium chloride) (1)
